ZNF852 (zinc finger protein 852)
Homo sapiens, ChEA3 tissue library, muscle

Content: genes co-expressed with the factor in samples of this tissue

Co-expressed genes (300):
BDP1P, AC073109.2, AC008074.1, RP11-497J7.2, RP3-369A17.6, RP11-468E2.4, NT5C3AP1, DTX2P1, HLA-DOB, YBX3, ZFP91-CNTF, SYN3, ARPC4-TTLL3, RP11-15K19.2, PRRG2, AC002985.3, CAST, LIX1L, ZNF143, CYP2T1P, RP11-793H13.10, ELL3, GAL3ST1, ZNF700, CHURC1-FNTB,
ZBTB24, HCST, RUFY2, ZHX1-C8orf76, RPH3A, NUP88, DEPDC5, MORN1, ZKSCAN8P1, ZNF136, PIWIL4, HERPUD2, TTC13, ZFP37, DCLRE1C, THOC5, CAPN14, SLC6A13, MTMR14, UPF2, ZNF235, ETV7, AC068533.7, GTF3C3, CMSS1,
PAXIP1, NFKBID, MSH3, AURKC, COP1, CCDC15, GPR34, ZNF233, PARP11, INTS8, TYROBP, SMC6, CCDC47, ANKRD27, RP11-762I7.5, LOC102724594, FCN3, PHOSPHO2, NFX1, ZNF823, MYO3A, BRME1, RALGAPB, CEP19, KDM1B,
CPLANE1, ANKRD44, TSEN2, BIVM-ERCC5, ZFP2, ZNF490, SPICE1, PUS7, RASAL3, NCBP1, MACO1, PLEKHA3, ZNF441, TEX10, PAPOLG, ZNF619, PEX11G, HAUS3, USP45, TSLIG2, PTPRO, ZNF45, RPGR, GTPBP10, SUPT3H,
RNF20, RSPRY1, RHBDD1, IPMK, ZNF236, TMEM255B, THADA, ZNF621, SOD2, IGSF6, PIK3C3, NCOR1, TRAF3IP2, TENT2, ALDH3A1, SREK1, ANGEL2, CDC73, TYW1B, RAB22A, ANKHD1, NOSTRIN, BRAF, THRAP3, ZMYM6,
PDS5B, TFAP4, RELCH, RBBP5, CCDC138, CCP110, HAVCR2, WDFY3, ZNF717, QSER1, RFFL, CSPP1, CDK12, PDZD8, RMC1, LENG1, MAP1LC3C, REV3L, SBNO1, FER, ZNF789, ZNF451, EYA3, ATR, ZNF140,
ANKRD17, THOC1, ZNF200, NFAT5, VCPIP1, RRP12, NUP107, RFX3, FARP2, GNL3L, CEP295, NOM1, RP11-82O2.2, TMCO6, WRN, ZBTB35, CNTLN, BAZ1A, ATP6V0A2, TERF2, USP37, SYNRG, RP11-526D8.11, CTNNAL1, TRPS1,
INTS9, IGHVIII-13-1, PHF14, PRR14L, GEN1, GDAP2, MTND3P24, NOL9, ZNF767P, AP000350.6, KRTAP9-3, SECISBP2, PEDS1, AC012513.4, ODR4, MRE11, BDP1, ACTR5, TTC12, FUBP1, KRI1, PAN3, MAP3K2, TNFRSF8, CDC42BPA,
ZBTB11, MAK16, ZNF35, UMPS, MTND6P14, CC2D2A, IGHVIII-67-4, PMF1-BGLAP, KCNAB1, ATAD2B, PFN1P2, BOD1L1, NHEJ1, IGHV3-60, KMT2A, CNTRL, NUFIP2, NF1, SUGT1P1, HUWE1, RP11-449H3.3, AFTPH, TRIM4, DDX10, NOS2,
SETD2, ZNF81, GEMIN2P1, ZNF846, RP11-1030E3.2, AFG2A, OR4A48P, KRTAP1-4, SLC4A1AP, LLNLF-191E4.2, KIAA0825, HEATR5B, FGFR1OP2P1, PRR20FP, ZC3H13, PHC3, MIER1, ZNF326, ZNF570, DLG1, POLR1B, RSBN1, GMEB1, DMTF1, CHD9,
S100A9, SH3GL1P3, ORC2, PHF20L1, MON2, LHFPL5, PUM1, TRBV16, TTC21B, ZNF121, RP11-736K12.1, VPS13B, IGHJ2P, USP34, MTND3P3, CDK13, SNIP1, GOLGA2P5, KRTAP13-5P, IGLV3-17, SLC25A33, USP9YP17, KCNJ6, SLC25A1P2, AP000769.1,
IGKV2-4, IGHD2-8, RAP1BP2, INTS6, AC005626.3, HLA-DQB3, RP11-515C16.7, RP11-359P14.3, CCDC144BP, IGKV7-3, IGKV2-14, TANK, PPIAP17, ZAP70, RP11-168J5.2, IGHVII-22-1, RP1-91N13.1, RP5-1051D14.2, ALMS1, IGHD2-15, CTC-550B14.10, DDX18P1, RP1-151B14.9, NEGR1, ZNF274
